Structure: longitudinal muscle of ductus deferens
Species: Mus musculus
Database: Alliance of Genome Resources curated wild-type expression
Identifier: EMAPA:30057
Parent terms: part of muscle of ductus deferens
Aspect: anatomical structure

Genes expressed here (1):
- Myh11 (myosin, heavy polypeptide 11, smooth muscle): (TS28, RNA in situ)
